Disease: autosomal dominant isolated macrothrombocytopenia 1
Species: Rattus norvegicus
Database: Alliance of Genome Resources disease annotations
Description: A thrombocytopenia that is characterized by macrothrombocytopenia with normal platelet aggregation and has material basis in autosomal dominant inheritance of mutation in the tubulin beta-1 (TUBB1) gene on chromosome 20q13.3.
Identifier: DOID:0090102
Synonyms: autosomal dominant macrothrombocytopenia TUBB1-related; MACTHC1; TUBB1-RELATED CONDITION
Parent terms: is a autosomal dominant disease; is a Isolated Macrothrombocytopenia
Evidence codes: IEA electronic annotation

Associated genes (8):
- Tubb4a (tubulin, beta 4A class IVa): implicated via orthology, IEA based on TUB2 (Sce)
- Tubb5 (tubulin, beta 5 class I): implicated via orthology, IEA based on TUB2 (Sce)
- Tubb2b (tubulin, beta 2B class IIb): implicated via orthology, IEA based on TUB2 (Sce)
- Tubb4b (tubulin, beta 4B class IVb): implicated via orthology, IEA based on TUB2 (Sce)
- Tubb6 (tubulin, beta 6 class V): implicated via orthology, IEA based on TUB2 (Sce)
- Tubb1 (tubulin, beta 1 class VI): implicated via orthology, IEA based on TUB2 (Sce), TUBB1 (Hsa)
- Tubb2a (tubulin, beta 2A class IIa): implicated via orthology, IEA based on TUB2 (Sce)
- Tubb3 (tubulin, beta 3 class III): implicated via orthology, IEA based on TUB2 (Sce)
